protein polyglutamylation
Danio rerio, Gene Ontology annotations

The addition of one or more alpha-linked glutamyl units to the gamma carboxyl group of peptidyl-glutamic acid.

Identifier: GO:0018095
Parent terms: is a peptidyl-glutamic acid modification
Aspect: biological process
Evidence codes: IMP mutant phenotype; ISS sequence or structural similarity

Genes annotated directly (4):
- cep41 (centrosomal protein 41): involved in, IMP PMID:22246503
- cfap20 (cilia and flagella associated protein 20): involved in, ISS
- ift70 (intraflagellar transport 70): acts upstream of or within, IMP PMID:17761526 | involved in, IMP PMID:17761526
- ttll6 (tubulin tyrosine ligase-like family, member 6): involved in, IMP PMID:22246503; ISS; ISS PMID:21074048
